# vitamin D3 biosynthetic process

Organism: Rattus norvegicus
Source: Gene Ontology annotations
Aspect: biological process
Evidence codes: IEA electronic annotation; ISO sequence orthology

The chemical reactions and pathways resulting in the formation of vitamin D3.

Genes annotated directly (5):
- Cyp24a1 (cytochrome P450, family 24, subfamily a, polypeptide 1): involved in, IEA
- Cyp2r1 (cytochrome P450, family 2, subfamily r, polypeptide 1): involved in, ISO
- Cyp3a2 (cytochrome P450, family 3, subfamily a, polypeptide 2): involved in, IEA
- Cyp27a1 (cytochrome P450, family 27, subfamily a, polypeptide 1): involved in, IEA; ISO
- Cyp27b1 (cytochrome P450, family 27, subfamily b, polypeptide 1): involved in, IEA; ISO

Identifier: GO:1901755
Synonyms: calciol anabolism; calciol biosynthesis; calciol biosynthetic process; calciol formation; calciol synthesis; cholecalciferol biosynthesis
Parent terms: is a vitamin D biosynthetic process; is a polyol biosynthetic process
